Organism: Homo sapiens
Source: Enrichr library DisGeNET
Set type: genes associated with a disease
Resource: https://www.disgenet.org

Genes (191):
SEPTIN5 ABCB11 ABCC8 AFF2 AGO1 AGO3 AHDC1 AHI1 ALDH1A3 ALDH5A1 ALG9 APC APOBEC3F ARID2 ARSD ASXL1 ASXL3 ATAD3A ATG5 AVP BCAP31 BDNF CA2 CAMTA1 CD44
CDK2AP2 CDKL5 CDKN1B CDKN2A CEND1 CENPE CEP128 CHD8 CHRNA7 CMIP CNTN4 COPS2 CRX CTNNB1 CTNNBL1 CUL4B CWF19L1 CYLD DCAF7 DICER1 DMD DOCK3 DPH1 DRD3 DYRK1A
EFNB1 EMC1 EXOC6B FABP3 FBN2 FBXL4 FGFR3 FLT3 FMR1 FOXG1 FTO FUT4 GLRA1 GLRB GNAO1 GP1BB GRIN2B GRM7 HAX1 HDAC4 HERC2 HOXB@ HRAS HSPA4 HTC2
IGF1 IGF1R IL2RA ISG20 KCNA3 KCNJ11 KCNQ2 LAMTOR2 LEMD3 LIG4 LRP5 MACF1 MAOB MAPT MARS2 MBP MC1R MC4R MECP2 MED13L MEF2C MFT2 MIF MLLT3 MLYCD
MSMO1 MT-ND5 MTHFR MUC1 NAA10 NBN NCOR1 NDUFA1 NF1 NGF NKAIN2 NKX2-1 NLRP2 NLRP5 NRG1 NRG3 NRSN2 NRXN1 NTRK2 NUP214 OPA3 OPHN1 OTC OTX2 PAFAH1B1
PARN PCDH19 PDHX PDP1 PEPD PGAP1 PHGDH PIGO PITX2 PLP1 PMP22 PNKP POGZ POU3F2 PTCH1 PTEN RAB3GAP2 RAI1 RARS2 RPP14 RYR2 S100A9 SALL4 SCN3A SCO2
SETBP1 SF3B6 SH2B1 SH2B3 SHANK3 SIM1 SLC13A5 SLC16A2 SLC1A4 SLC25A22 SLC25A6 SLC2A1 SLC35C1 SLC6A5 SLC6A7 SNHG14 SOX12 SOX3 SPARC STAG2 STXBP1 SUB1 TARDBP TCF4 TNMD
TRNT1 TSHR TUBB2A TWIST1 UBE3A UBE3B UBL7 UNC80 UROD USP9X VPS11 WDTC1 XIST YWHAE ZBTB20 ZNF462

Gene set: Developmental delay (disorder)
